Organism: Homo sapiens
Source: DisGeNET, all sources
Class: Congenital Abnormality

Score 0.1 to 0.3 (1):
- ATRX (ATRX chromatin remodeler)

Score below 0.1, mostly text-mined (7):
CDKN2A, NT5E, TEF, SMUG1, CHPT1, DHDDS, H3P10

Disease: Thyroglossal Cyst
UMLS: C0040124
